lethal congenital contracture syndrome 2
Rattus norvegicus, Alliance of Genome Resources disease annotations

A lethal congenital contracture syndrome that can be that has material basis in homozygous mutation in the ERBB3 gene on chromosome 12q13.

Identifier: DOID:0060560
Synonyms: LCCS2; multiple contracture syndrome, Israeli-Bedouin type; multiple contracture syndrome, Israeli Bedouin type A
Parent terms: is a lethal congenital contracture syndrome
Evidence codes: IEA electronic annotation

Associated genes (1):
- Erbb3 (erb-b2 receptor tyrosine kinase 3): implicated via orthology, IEA based on ERBB3 (Hsa)
